# Reducing body myopathy

Organism: Homo sapiens
Source: Orphanet rare diseases and associated genes

A rare myopathy characterized by progressive muscle weakness and the presence of characteristic reducing bodies in muscle fibres. Reducing bodies are defined histopathologically by a strong menadione nitro blue tetrazolium reaction in the absence of the substrate, alpha-glycerophosphate.

Associated genes (1):
- FHL1 (four and a half LIM domains 1): disease-causing germline mutation(s), PMID:18274675

Identifier: ORPHA:97239
Parent terms: is a Congenital myopathy
